Gene set: gmeb1
Organism: Homo sapiens
Source: Harmonizome dataset GeneRIF Biological Term Annotations
Set type: biological term
Association: gene-biological term associations from literature-supported statements describing functions of genes
Measurement: association by literature curation
glucocorticoid modulatory element binding protein 1. This gene encodes a member of KDWK gene family which associates with GMEB2 protein. The GMEB1-GMEB2 complex is essential for parvovirus DNA replication. Studies in rat for a similar gene suggest that this gene's role is to modulate the transactivation of the glucocorticoid receptor when it is bound to glucocorticoid response elements. Two alternative spliced transcript variants encoding different isoforms exist. [provided by RefSeq, Feb 2011] (NCBI Entrez Gene Database, 10691)

Genes (2):
- CASP2 (caspase 2)
- GMEB1 (glucocorticoid modulatory element binding protein 1)
